Organism: Homo sapiens
Source: Harmonizome dataset GO Biological Process Annotations 2015
Set type: biological process

Genes (433):
AADAT, ABCE1, ACMSD, ADA, ADA2, AFMID, AGO1, AGO3, AGO4, AGXT2, AHCY, AICDA, AIFM1, ALDH1L1, ALDH1L2, ALKBH1, AMBP, AMDHD1, AMPD3, APEX1, APEX2, APLF, APOBEC1, APOBEC2, APOBEC3C,
APOBEC3F, APOBEC3G, APOBEC3H, APTX, ASPDH, ATM, BLM, BLVRA, BLVRB, CASC3, CASP3, CAT, CCNH, CDA, CDK7, CECR2, CNOT1, CNOT10, CNOT11, CNOT12, CNOT2, CNOT3, CNOT4, CNOT6, CNOT6L,
CNOT7, CNOT8, CNOT9, CNP, COMT, CSDE1, CTIF, CYCS, CYP1A1, CYP2A6, DBH, DCLRE1A, DCLRE1C, DCP1A, DCP1B, DCP2, DCPS, DCTPP1, DDB1, DDB2, DDX6, DEDD2, DERA, DFFA, DFFB,
DHX34, DICER1, DIO3, DIS3, DIS3L, DIS3L2, DNA2, DNASE1, DNASE1L1, DNASE1L2, DNASE1L3, DNASE2, DNASE2B, DNPH1, DPYD, DPYS, DROSHA, DUT, DXO, EDC3, EDC4, EIF3E, EIF4A1, EIF4A2, EIF4A3,
EIF4B, EIF4E, EIF4G1, ENDOG, ENDOV, ENPP1, ENPP3, ENPP4, ENTPD1, ENTPD2, ENTPD3, ENTPD4, EPHX1, EPHX2, ERCC1, ERCC2, ERCC3, ERCC4, ERCC5, ERI1, ERN1, ERN2, ETF1, EXO1, EXO5,
EXOG, EXOSC1, EXOSC10, EXOSC2, EXOSC3, EXOSC4, EXOSC5, EXOSC6, EXOSC7, EXOSC8, EXOSC9, FAH, FAN1, FBH1, FEN1, FOXL2, FTCD, GALT, GDA, GEN1, GPX1, GSPT1, GSPT2, GSTZ1, GTF2H1,
GTF2H3, GTF2H4, H1-0, HAAO, HAL, HDC, HGD, HINT1, HMGA2, HMGB1, HMGB2, HMOX1, HMOX2, HNRNPD, HPD, HPRT1, IDO1, IDO2, ISG20, ITPA, KHSRP, KMO, KPNA1, KPNB1, KYAT1,
KYAT3, KYNU, LIG1, LIN28A, LIN28B, LRTOMT, LSM1, LSM2, LSM3, LSM4, LSM5, LSM6, LSM7, MAGOH, MAOA, MAOB, MAPDA, MBD4, MEIOB, MGAT1, MGME1, MLH1, MLYCD, MNAT1, MPG,
MRE11, MTAP, MTPAP, MUS81, MUTYH, NANOS2, NBAS, NCBP1, NCBP2, NEIL1, NEIL2, NEIL3, NME1, NOCT, NT5C, NT5C1A, NT5C2, NT5C3A, NT5E, NT5M, NTHL1, NUDT1, NUDT12, NUDT15, NUDT16,
NUDT18, NUDT3, NUDT5, NUDT7, NUDT9, OAS2, OGG1, PABPC1, PABPC4, PAH, PAIP1, PAN2, PAN3, PARN, PATL1, PCBD1, PDE10A, PDE11A, PDE1A, PDE1B, PDE2A, PDE3A, PDE3B, PDE4A, PDE4B,
PDE4C, PDE4D, PDE5A, PDE7A, PDE7B, PDE8A, PDE8B, PDXP, PELO, PNKP, PNP, PNPT1, PNRC2, POLD1, POLR2D, POLR2G, PON1, PON2, PON3, POP1, PPP1R8, PPP2CA, PPP2R1A, PPP2R2A, PRTFDC1,
PYM1, QDPR, RAD1, RAD23B, RAD50, RAD51C, RAD52, RAD9A, RBBP8, RBM8A, RC3H1, RNASE2, RNASE3, RNASE6, RNASEH1, RNASEH2A, RNASEH2B, RNASEH2C, RNASET2, RNH1, RNPS1, RPA1, RPA2, RPA3, RPL10,
RPL10A, RPL11, RPL12, RPL13, RPL13A, RPL14, RPL15, RPL18, RPL18A, RPL19, RPL21, RPL22, RPL23, RPL23A, RPL24, RPL26, RPL26L1, RPL27, RPL27A, RPL28, RPL29, RPL3, RPL30, RPL31, RPL32,
RPL34, RPL35, RPL35A, RPL36, RPL36A, RPL37, RPL37A, RPL38, RPL39, RPL3L, RPL4, RPL41, RPL5, RPL6, RPL7, RPL7A, RPL8, RPL9, RPLP0, RPLP1, RPLP2, RPS10, RPS11, RPS12, RPS13,
RPS14, RPS15, RPS15A, RPS16, RPS17, RPS18, RPS19, RPS2, RPS20, RPS21, RPS23, RPS24, RPS25, RPS27, RPS27A, RPS28, RPS29, RPS3, RPS3A, RPS4X, RPS4Y1, RPS5, RPS6, RPS7, RPS8,
RPS9, RPSA, SAMHD1, SETMAR, SLC6A3, SLX4, SMARCAD1, SMG1, SMG5, SMG6, SMG7, SMG8, SMG9, SMUG1, SPO11, SUPV3L1, TAT, TATDN1, TATDN2, TATDN3, TDG, TDO2, TENT2, TENT4B, THRAP3,
TREX1, TREX2, TUT1, TUT4, TUT7, TYMP, UBA52, UBE2N, UBE2V2, UGT1A1, UGT1A4, UNG, UPB1, UPF1, UPF2, UPF3A, UPF3B, UPP1, UPP2, URAD, UROC1, XDH, XPA, XPC, XRCC3,
XRN1, XRN2, ZFP36, ZFP36L1, ZFP36L2, ZHX2, ZPR1, ZRANB3

Gene list: aromatic compound catabolic process
The chemical reactions and pathways resulting in the breakdown of aromatic compounds, any substance containing an aromatic carbon ring. (Gene Ontology, GO_0019439)
Link: http://amigo.geneontology.org/amigo/term/GO:0019439
